Quinagolide
Homo sapiens, Enrichr library IDG Drug Targets 2022

Set type: protein targets of a drug or compound
Resource: https://drugcentral.org/

Genes (21):
HTR1B, ADRA2C, HTR2A, HTR3A, DRD1, HTR1F, HTR1A, DRD2, HTR2C, HTR2B, HTR1D, ADRA2B, HTR5A, ADRA1D, HTR6, ADRA2A, HTR7, ADRA1B, ADRA1A, HTR3B, HTR4
